GO term: replication fork processing
Species: Danio rerio
Database: Gene Ontology annotations
Description: The process in which a DNA replication fork that has stalled is restored to a functional state and replication is restarted. The stalling may be due to DNA damage, DNA secondary structure, bound proteins, dNTP shortage, or other causes.
Identifier: GO:0031297
Synonyms: collapsed replication fork processing; recovery from replication fork arrest; recovery from replication fork stalling
Parent terms: is a DNA-templated DNA replication maintenance of fidelity
Child terms with annotated genes: replication fork reversal (2); DNA strand resection involved in replication fork processing (1); mitotic recombination-dependent replication fork processing (1)
Aspect: biological process
Evidence codes: IBA biological aspect of ancestor; IEA electronic annotation; ISS sequence or structural similarity

Genes annotated directly (6):
- fbh1 (F-box DNA helicase 1): involved in, IEA
- mms22l (MMS22-like, DNA repair protein): involved in, IEA; ISS; IBA
- mus81 (MUS81 structure-specific endonuclease subunit): involved in, IEA
- primpol (primase and polymerase (DNA-directed)): involved in, ISS; IBA
- tipin (timeless interacting protein): involved in, IEA
- tonsl (tonsoku-like, DNA repair protein): involved in, ISS; IBA

Genes annotated directly: involved in, IBA (6):
atrx, bod1l1, cenpx, etaa1b, fam111a.1, smarcal1

Further genes annotated to more specific terms (4):
carm1, parp1, rad51, samhd1a
